PVCR
Caenorhabditis elegans, WormBase anatomy annotations

Ventral cord interneuron, cell body in lumbar ganglion, synapses onto VB and DB motor neurons, formerly called delta.

Identifier: WBbt:0004092
Parent terms: is a lumbar right ganglion neuron; is a PVC

Genes expressed here (60):
- lgc-38 (Gamma-aminobutyric acid receptor subunit beta): WBPaper00050266
- unc-8 (Degenerin unc-8): WBPaper00002646
- dop-5 (G-protein coupled receptors family 1 profile domain-containing protein): WBPaper00050525
- glr-5 (GLutamate Receptor family (AMPA)): WBPaper00004567
- mab-9 (T-box protein 12): WBPaper00003958
- unc-36 (Voltage-dependent calcium channel unc-36): WBPaper00027747
- dhc-3 (Dynein Heavy Chain): WBPaper00039784
- sax-3 (Protein sax-3): WBPaper00002997; WBPaper00060815
- deg-3 (Acetylcholine receptor subunit alpha-type deg-3): WBPaper00002167
- cam-1 (Tyrosine-protein kinase receptor cam-1): WBPaper00003851
- ncam-1 (NCAM (neural cell adhesion molecule) homolog): WBPaper00033047
- unc-3 (Transcription factor unc-3): WBPaper00049020
- mps-4 (MinK-related peptide, potassium channel accessory subunit protein 4): WBPaper00025063
- lin-41 (Protein lin-41): WBPaper00061922
- seb-3 (G_PROTEIN_RECEP_F2_4 domain-containing protein): WBPaper00049735
- twk-40 (Potassium channel domain-containing protein): WBPaper00064001
- pdfr-1 (Calcitonin receptor-like protein 1): WBPaper00041718
- ser-2 (G-protein coupled receptors family 1 profile domain-containing protein;Tyramine receptor Ser-2): WBPaper00006180
- mpz-1 (PDZ domain-containing protein): WBPaper00028370
- add-1 (Adducin-related protein 1;Class II aldolase/adducin N-terminal domain-containing protein): WBPaper00040733
- nmr-1 (LITAF domain-containing protein): WBPaper00004567; WBPaper00004836; WBPaper00060815
- gab-1 (Gamma-aminobutyric acid receptor subunit beta): WBPaper00050266
- ZK673.11 (Protein aurora borealis): WBPaper00059333
- nmr-2 (Ionotropic glutamate receptor C-terminal domain-containing protein;PBPe domain-containing protein): WBPaper00004567
- cfi-1 (AT-rich interactive domain-containing protein cfi-1): WBPaper00005226
- mab-21 (Protein male abnormal 21): WBPaper00004801
- exc-7 (RRM domain-containing protein): WBPaper00058767
- egl-5 (Homeobox protein egl-5): WBPaper00003426; WBPaper00060123; WBPaper00062521
- nhr-83 (pseudo): WBPaper00003754
- lin-29 (C2H2-type domain-containing protein;Zinc finger transcription factor lin-29): WBPaper00055982
- goa-1 (Guanine nucleotide-binding protein G(o) subunit alpha): WBPaper00002141
- rab-6.1 (Ras-related protein rab-6.1): WBPaper00049258
- kel-8 (BACK domain-containing protein;BTB domain-containing protein;Kelch-like protein 8): WBPaper00027017
- cho-1 (High-affinity choline transporter 1): WBPaper00049020
- rig-6 (Contactin rig-6): WBPaper00033047
- inx-19 (Innexin-19): WBPaper00029404; WBPaper00041675
- flp-20 (FMRF-Like Peptide): WBPaper00024197; WBPaper00055102; WBPaper00060815
- rig-1 (neuRonal IGCAM): WBPaper00033047
- gpa-16 (Guanine nucleotide-binding protein alpha-16 subunit): WBPaper00003465
- glr-1 (Glutamate receptor 1): WBPaper00004567; WBPaper00002308; WBPaper00002309; 1 more
- deg-1 (Degenerin deg-1): WBPaper00002711
- unc-9 (Innexin;Innexin unc-9): WBPaper00034741
- ace-2 (Carboxylic ester hydrolase): WBPaper00006040
- inx-7 (Innexin;Innexin-7): WBPaper00034741
- flp-11 (SPLDEEDFAPESPLQ-amide): WBPaper00024197
- lgc-37 (Ligand-Gated ion Channel): WBPaper00050266
- mec-6 (Mechanosensory abnormality protein 6): WBPaper00005591
- glr-2 (Glutamate receptor 2): WBPaper00004567; WBPaper00024385; WBPaper00060815
- dkf-1 (Serine/threonine-protein kinase dkf-1): WBPaper00027322
- ceh-14 (LIM/homeobox protein ceh-14): WBPaper00042307; WBPaper00049020; WBPaper00060123
- zag-1 (Zinc finger E-box-binding homeobox protein zag-1): WBPaper00055360; WBPaper00060123
- frpr-1 (putative G-protein coupled receptor frpr-1): WBPaper00062108
- unc-17 (Vesicular acetylcholine transporter unc-17): WBPaper00049020
- pnc-1 (nicotinamidase): WBPaper00045161
- gur-3 (Gustatory receptor family protein 3): uncertain, WBPaper00046411
- vab-15 (Homeobox protein vab-15): WBPaper00004685; WBPaper00060123 | uncertain, WBPaper00029055
- mps-3 (MiRP K channel accessory Subunit): WBPaper00025063
- inx-13 (Innexin): WBPaper00034741
- egl-3 (Neuroendocrine convertase 2): WBPaper00004977
- des-2 (Acetylcholine receptor DES-2-like protein;Acetylcholine receptor subunit alpha-type des-2): WBPaper00003338

Genes expressed here: WBPaper00060123 (16):
- ceh-100 (Homeobox domain-containing protein)
- ceh-18 (Homeobox protein ceh-18;POU domain protein)
- ceh-21 (Homeobox protein ceh-21)
- ceh-30 (Homeobox protein ceh-30)
- ceh-38 (Homeobox protein ceh-38;One cut domain family member)
- ceh-39 (Homeobox protein ceh-39)
- ceh-41 (Homeobox domain-containing protein)
- ceh-44 (Homeobox protein cut-like ceh-44)
- ceh-48 (One cut domain family member)
- ceh-58 (Homeobox domain-containing protein)
- ceh-74 (Homeobox domain-containing protein)
- ceh-82 (Homeobox domain-containing protein)
- ceh-88 (Homeobox domain-containing protein)
- ceh-89 (Homeodomain-only protein)
- lim-7 (LIM/homeobox protein lim-7)
- nsy-7 (Transcription factor nsy-7)

Genes expressed here: WBPaper00060815 (5):
acr-5, flp-26, glc-3, oig-1, pdf-1
